# DIF-1 biosynthetic process

Organism: Dictyostelium discoideum
Source: Gene Ontology annotations
Aspect: biological process
Evidence codes: IDA direct assay; IMP mutant phenotype

The chemical reactions and pathways resulting in the formation of 1-(3,5-dichloro-2,6-dihydroxy-4-methoxyphenyl)hexan-1-one, also known as DIF-1, differentiation-inducing factor-1. DIF-1 is a secreted chlorinated molecule that controls cell fate during development of Dictyostelium cells.

Genes annotated directly (2):
- stlB (beta-ketoacyl synthase family protein): acts upstream of or within, IMP PMID:16906151
- dmtA (O-methyltransferase family 2 protein): involved in, IDA PMID:11163223

Identifier: GO:0031148
Synonyms: 1-(3,5-dichloro-2,6-dihydroxy-4-methoxyphenyl)hexan-1-one anabolism; 1-(3,5-dichloro-2,6-dihydroxy-4-methoxyphenyl)hexan-1-one biosynthesis; 1-(3,5-dichloro-2,6-dihydroxy-4-methoxyphenyl)hexan-1-one biosynthetic process; 1-(3,5-dichloro-2,6-dihydroxy-4-methoxyphenyl)hexan-1-one formation; 1-(3,5-dichloro-2,6-dihydroxy-4-methoxyphenyl)hexan-1-one synthesis; DIF-1 biosynthesis
Parent terms: is a 1-(3,5-dichloro-2,6-dihydroxy-4-methoxyphenyl)hexan-1-one metabolic process; is a ketone biosynthetic process; is a phenol-containing compound biosynthetic process; is a ether biosynthetic process
